Organism: Homo sapiens
Source: ChEA3, GTEx co-expression library
Content: the 300 genes whose expression follows the factor's most closely across GTEx samples

Co-expressed genes (300):
NUDT22 SPPL2A ARAF GNG5 PLGRKT ATG4A TMED1 MED11 NME6 NUBP1 TMLHE ESRRA MTMR14 VPS26C TRMT2B LACTB GUCD1 LYSET SDHAF2 NMNAT1 TAF8 MAIP1 DHRSX CHMP6 SPIN1
HCCS RNPEPL1 OXA1L CYREN NOP10 MRPL44 GNL1 COQ2 TMEM223 OXNAD1 MMADHC RAF1 HUS1 MAD2L1BP BRI3 DNASE1L1 TMEM186 CDC26 SLC25A20 RILP DAP3 C6orf47 SDHB MPPE1 MED18
ZNF787 RAB5IF MRPS12 PUDP GNL3L RPIA GEMIN7 TMEM11 LPCAT3 CYB561D2 MRPL58 BCKDK DPP9 ALKBH1 CLPP MRPS18B ABCB7 DZIP1 CHP1 ETFA MTIF2 C8orf76 HADHA MAVS HDGFL3
MAPKAPK3 SDHD WIPI1 EMC3 TNIP1 TNPO2 PRKAG1 DERL1 NUDT19 CAMSAP2 PNMA1 EHMT2 PRPF18 MRPS18A RTCA TCEA2 UBE2D1 PDSS1 ECHDC3 CMC1 MRPS16 ANXA11 SLC25A51 SCO1 ZFP28
AFG3L2 HTATIP2 TMEM164 TWF2 CHCHD1 LAMTOR2 SLC49A4 ARHGAP33 BORCS6 PTPRA ZSCAN18 FXN SLC35B1 ZNF667-AS1 MAP2K6 LSM12 ZMAT5 VTI1A DDX28 TIMM17B PPP1CA NDUFA9 TANGO2 MAPKAPK2 EIF4EBP3
IGF2R SHLD1 BBS1 FASTKD4 SQOR DHRS7B NLGN2 DPP3 MYL12A PCYT1A RPP25L GSR FARS2 SAMM50 PGGT1B NQO2 CLP1 FASTKD5 FAM66C TAF12 RAMAC PMF1 TYW2 TADA2B DCTPP1
ZNF622 CS HDDC3 TIRAP WDR77 SSH2 ZNF524 SDHC TOR4A TTI2 SDHAF3 HDHD5 ABI2 MRPL37 MRPS22 MRPL15 NFYC PCBP1 FBXO38 MDH2 SWSAP1 KGD4 NKAP RIPK3 IL10RB
CNOT11 AIFM1 PIGBOS1 ALG12 FASTKD2 RUFY3 ZNF586 WDR55 INTS12 FAM184A QRSL1 IFRD2 HACE1 NT5C3B ATAT1 RGP1 PCGF1 TACO1 JAGN1 CCNDBP1 APBA3 PRR13 VPS25 ULK2 TMEM140
FBXL2 RRP36 MAP6 PSMD13 DNAJC18 ZC2HC1A ACADS MRPL46 CHCHD3 UBALD2 MAP2K3 OPA3 BAK1 TFIP11 CALM2 CPT2 POLR1H SMG6 C2orf68 EIF3K USP39 ZC3H12B TMEM60 FLAD1 PUS3
NKIRAS2 MUL1 BCL2L12 RTN4IP1 NRBF2 ZNF135 ZNF471 TSG101 BRMS1 COX10 GALK2 YIPF1 BECN1 GRIK5 MTFP1 LRRC57 TCP11L2 ZDHHC7 BCKDHA ACTMAP SUCLG2 TMEM69 UQCRFS1 UQCC3 ZFP90
IFT38 NUDT16L2P SLC7A6OS DTX3 CFAP36 DNAL1 CIAO1 MALSU1 DENND1B OMA1 OXSM PSMA7 ZNF480 SLC35A4 APEH TFB2M AIMP2 MRPS2 SLC25A3 EXOC8 CTDNEP1 VMA12 SH3GLB1 GPATCH3 GPAT3
CYC1 ZNF177 RABL2A PLCL2 EMC6 AKAP11 NOA1 PRICKLE3 CIAO2A GON7 ATPAF2 UQCRC1 CRADD BACC1 ZDHHC12 POLD4 MFSD11 IMMT SCAMP3 LAS1L MED20 UQCRC2 SUCLG1 MLYCD PLAA

Transcription factor: MLX (MAX dimerization protein MLX)
